Relations of Homo sapiens COQ3 in curated interaction databases, through Pathway Commons

COQ3 interacts with AARS2 (BioGRID) [PMID 33961781]; AGGF1 (BioGRID) [PMID 33961781]; AKAP9 (BioGRID) [PMID 33961781]; ANKRD52 (BioGRID) [PMID 33961781]; APC (BioGRID) [PMID 33961781]; BCAR1 (BioGRID) [PMID 33001583]; C1QBP (BioGRID) [PMID 27499296]; CHCHD2 (BioGRID) [PMID 27499296]; CLPP (IntAct/BioGRID) [PMID 26058080, 32628020]; COQ4 (BioGRID) [PMID 27499296]; COQ5 (BioGRID) [PMID 27499296]; COQ6 (BioGRID) [PMID 26344197, 27499296]; COQ7 (BioGRID) [PMID 27499296]; COQ8A (BioGRID) [PMID 27499296]; COQ8B (BioGRID) [PMID 27499296]; COQ9 (BioGRID) [PMID 27499296]; COX8A (BioGRID) [PMID 34079125]; DDX39A (BioGRID) [PMID 32393512]; ECH1 (BioGRID) [PMID 27499296]; FCSK (BioGRID) [PMID 33961781]; FDXR (BioGRID) [PMID 33961781]; HDAC6 (BioGRID) [PMID 33961781]; HNF4A (BIND) [PMID 14988562]; ITPKC (BioGRID) [PMID 33961781]; LARS2 (BioGRID) [PMID 33961781].
COQ3 interacts with LPP (BioGRID) [PMID 33961781]; MTMR4 (BioGRID) [PMID 33961781]; NDRG4 (IntAct/BioGRID) [PMID 32296183]; NES (BioGRID) [PMID 33961781]; NFS1 (BioGRID) [PMID 27499296]; NOVA1 (BioGRID) [PMID 26344197]; PACSIN2 (BioGRID) [PMID 33961781]; PDE4DIP (BioGRID) [PMID 33961781]; PDHA1 (BioGRID) [PMID 34079125]; PMPCB (BioGRID) [PMID 33961781]; PRKAR2B (BioGRID) [PMID 33961781]; PTPN9 (IntAct/BioGRID) [PMID 32296183]; SETD2 (BioGRID) [PMID 33961781]; SNX1 (IntAct/BioGRID) [PMID 32296183]; TARS3 (BioGRID) [PMID 33961781]; TRAP1 (BioGRID) [PMID 26344197]; TRIM67 (BioGRID) [PMID 36215168]; TTPA (IntAct/BioGRID) [PMID 32296183]; UNC13B (BioGRID) [PMID 33961781]; VPS28 (IntAct/BioGRID) [PMID 26186194, 28514442]; YTHDF1 (BioGRID) [PMID 33961781].
COQ3 is affected by FAD(3-) (IntAct) [PMID 14681455]; iron cation (IntAct) [PMID 14681455].
COQ3 is in a complex with COQ4 (IntAct) [PMID 14681455]; COQ5 (IntAct) [PMID 14681455]; COQ6 (IntAct) [PMID 14681455]; COQ7 (IntAct) [PMID 14681455]; COQ9 (IntAct) [PMID 14681455].